Disease: developmental and epileptic encephalopathy 21
Species: Mus musculus
Database: Alliance of Genome Resources disease annotations
Description: A developmental and epileptic encephalopathy characterized by onset in the first months of life by intractable seizures and severely impaired psychomotor development that has material basis in homozygous or compound heterozygous mutation in the NECAP1 gene on chromosome 12p13.
Identifier: DOID:0080443
Synonyms: DEE21; early infantile epileptic encephalopathy 21; EIEE21; NECAP1-RELATED DISORDER
Parent terms: is a early infantile epileptic encephalopathy; is a autosomal recessive disease; is a developmental and epileptic encephalopathy
Evidence codes: IEA electronic annotation

Associated genes (1):
- Necap1 (NECAP endocytosis associated 1): implicated via orthology, IEA based on NECAP1 (Hsa)
